amacrine cell differentiation
Canis lupus familiaris, Gene Ontology annotations

The process in which a relatively unspecialized cell acquires specialized features of an amacrine cell, an interneuron generated in the inner nuclear layer (INL) of the vertebrate retina. Amacrine cells integrate, modulate, and interpose a temporal domain in the visual message presented to the retinal ganglion cells, with which they synapse in the inner plexiform layer. Amacrine cells lack large axons.

Identifier: GO:0035881
Synonyms: amacrine neuron differentiation
Parent terms: is a central nervous system neuron differentiation; part of neural retina development
Aspect: biological process
Evidence codes: IEA electronic annotation

Genes annotated directly (1):
- PTF1A (pancreas associated transcription factor 1a): involved in, IEA
